Glycine, serine and threonine metabolism
Mus musculus, Enrichr library KEGG 2019 Mouse

Set type: genes taking part in a curated pathway
Resource: https://www.kegg.jp/

Genes (40):
- Agxt (alanine-glyoxylate aminotransferase)
- Agxt2 (alanine-glyoxylate aminotransferase 2)
- Alas1 (aminolevulinic acid synthase 1)
- Alas2 (aminolevulinic acid synthase 2, erythroid)
- Aldh7a1 (aldehyde dehydrogenase family 7, member A1)
- Amt (aminomethyltransferase)
- Dao (D-amino acid oxidase)
- Aoc2 (amine oxidase copper containing 2)
- Aoc3 (amine oxidase, copper containing 3)
- Bhmt (betaine-homocysteine methyltransferase)
- Bpgm (2,3-bisphosphoglycerate mutase)
- Cbs (cystathionine beta-synthase)
- Chdh (choline dehydrogenase)
- Cth (cystathionine gamma lyase)
- Dmgdh (dimethylglycine dehydrogenase precursor)
- Gamt (guanidinoacetate methyltransferase)
- Gatm (glycine amidinotransferase (L-arginine:glycine amidinotransferase))
- Gcat (glycine C-acetyltransferase (2-amino-3-ketobutyrate-coenzyme A ligase))
- Gcsh (glycine cleavage system protein H (aminomethyl carrier))
- Gldc (glycine decarboxylase)
- Glyctk (glycerate kinase)
- Gnmt (glycine N-methyltransferase)
- Grhpr (glyoxylate reductase/hydroxypyruvate reductase)
- Dld (dihydrolipoamide dehydrogenase)
- Maoa (monoamine oxidase A)
- Maob (monoamine oxidase B)
- Pgam1 (phosphoglycerate mutase 1)
- Pgam2 (phosphoglycerate mutase 2)
- Phgdh (3-phosphoglycerate dehydrogenase)
- Pipox (pipecolic acid oxidase)
- Psat1 (phosphoserine aminotransferase 1)
- Psph (phosphoserine phosphatase)
- Sardh (sarcosine dehydrogenase)
- Sds (serine dehydratase)
- Sdsl (serine dehydratase-like)
- Tdh (L-threonine dehydrogenase)
- Shmt1 (serine hydroxymethyltransferase 1 (soluble))
- Shmt2 (serine hydroxymethyltransferase 2 (mitochondrial))
- Srr (serine racemase)
- Tha1 (threonine aldolase 1)
